Disease: Familial congenital nasolacrimal duct obstruction
Species: Homo sapiens
Database: Orphanet rare diseases and associated genes
Description: A rare, genetic, otorhinolaryngological malformation characterized by congenital impatency of the nasolacrimal drainage system in various members of a family. Presentation is not specific and may include a uni- or bilateral medial canthal mass, dacryocystitis, nasal obstruction, periorbital cellulitis, and epiphora. Dacryocystocele and lacrimal puncta agenesis may be associated.
Identifier: ORPHA:451612
Parent terms: is a Lacrimal drainage system anomaly; is a Nose and cavum anomaly; is a Lacrimal drainage system anomaly of genetic origin; is a Genetic nose and cavum anomaly

Associated genes (1):
- IGSF3 (immunoglobulin superfamily member 3): disease-causing germline mutation(s), PMID:24372406
